# GO0019058 viral infectious cycle

Organism: Homo sapiens
Source: miEAA, miRWalk GO mature

microRNAs (162):
hsa-let-7a-5p, hsa-let-7b-5p, hsa-let-7c-5p, hsa-let-7d-5p, hsa-let-7e-5p, hsa-let-7g-5p, hsa-miR-100-5p, hsa-miR-103a-3p, hsa-miR-106b-3p, hsa-miR-106b-5p, hsa-miR-107, hsa-miR-10a-5p, hsa-miR-10b-5p, hsa-miR-1180-3p, hsa-miR-1226-3p, hsa-miR-1227-3p, hsa-miR-1229-3p, hsa-miR-1236-3p, hsa-miR-1237-3p, hsa-miR-124-3p, hsa-miR-1247-5p, hsa-miR-1250-5p, hsa-miR-125a-5p, hsa-miR-125b-5p, hsa-miR-1260b,
hsa-miR-128-3p, hsa-miR-1296-5p, hsa-miR-1301-3p, hsa-miR-1303, hsa-miR-1307-3p, hsa-miR-130b-5p, hsa-miR-132-3p, hsa-miR-139-5p, hsa-miR-140-3p, hsa-miR-148a-3p, hsa-miR-149-5p, hsa-miR-155-5p, hsa-miR-15b-5p, hsa-miR-16-5p, hsa-miR-17-3p, hsa-miR-17-5p, hsa-miR-181a-5p, hsa-miR-181b-5p, hsa-miR-181d-5p, hsa-miR-182-3p, hsa-miR-182-5p, hsa-miR-183-5p, hsa-miR-185-5p, hsa-miR-186-5p, hsa-miR-18a-3p,
hsa-miR-18a-5p, hsa-miR-191-5p, hsa-miR-1914-5p, hsa-miR-1915-5p, hsa-miR-192-5p, hsa-miR-193a-5p, hsa-miR-193b-3p, hsa-miR-193b-5p, hsa-miR-195-5p, hsa-miR-196a-3p, hsa-miR-196a-5p, hsa-miR-196b-3p, hsa-miR-197-3p, hsa-miR-204-5p, hsa-miR-20a-3p, hsa-miR-20a-5p, hsa-miR-21-5p, hsa-miR-218-5p, hsa-miR-22-3p, hsa-miR-22-5p, hsa-miR-221-3p, hsa-miR-221-5p, hsa-miR-222-3p, hsa-miR-23a-3p, hsa-miR-23b-3p,
hsa-miR-24-3p, hsa-miR-25-3p, hsa-miR-25-5p, hsa-miR-26a-5p, hsa-miR-26b-5p, hsa-miR-27a-3p, hsa-miR-27b-3p, hsa-miR-296-3p, hsa-miR-29a-3p, hsa-miR-29b-3p, hsa-miR-301a-3p, hsa-miR-30a-3p, hsa-miR-30a-5p, hsa-miR-30b-5p, hsa-miR-30c-5p, hsa-miR-30d-5p, hsa-miR-30e-3p, hsa-miR-30e-5p, hsa-miR-31-3p, hsa-miR-31-5p, hsa-miR-3176, hsa-miR-3188, hsa-miR-32-5p, hsa-miR-3200-3p, hsa-miR-320a-3p,
hsa-miR-320b, hsa-miR-324-3p, hsa-miR-324-5p, hsa-miR-328-3p, hsa-miR-330-3p, hsa-miR-330-5p, hsa-miR-331-3p, hsa-miR-339-3p, hsa-miR-339-5p, hsa-miR-33a-5p, hsa-miR-342-3p, hsa-miR-346, hsa-miR-34a-5p, hsa-miR-3605-3p, hsa-miR-361-3p, hsa-miR-361-5p, hsa-miR-3615, hsa-miR-375-3p, hsa-miR-378a-3p, hsa-miR-378c, hsa-miR-3943, hsa-miR-421, hsa-miR-422a, hsa-miR-423-3p, hsa-miR-423-5p,
hsa-miR-425-5p, hsa-miR-454-3p, hsa-miR-455-3p, hsa-miR-484, hsa-miR-500a-3p, hsa-miR-501-5p, hsa-miR-502-3p, hsa-miR-503-5p, hsa-miR-504-5p, hsa-miR-505-3p, hsa-miR-505-5p, hsa-miR-576-5p, hsa-miR-615-3p, hsa-miR-633, hsa-miR-636, hsa-miR-652-3p, hsa-miR-671-5p, hsa-miR-7-5p, hsa-miR-744-5p, hsa-miR-760, hsa-miR-766-3p, hsa-miR-769-3p, hsa-miR-769-5p, hsa-miR-877-3p, hsa-miR-877-5p,
hsa-miR-92a-1-5p, hsa-miR-92a-3p, hsa-miR-92b-3p, hsa-miR-93-3p, hsa-miR-93-5p, hsa-miR-935, hsa-miR-940, hsa-miR-941, hsa-miR-96-5p, hsa-miR-99a-5p, hsa-miR-99b-3p, hsa-miR-99b-5p
